Organism: Danio rerio
Source: Alliance of Genome Resources disease annotations
Evidence codes: IEA electronic annotation; TAS traceable author statement

Associated genes (3):
- flnbb (filamin B b): implicated via orthology, IEA based on FLNB (Hsa)
- smyhc1 (slow myosin heavy chain 1): implicated, TAS (stl582) PMID:33016623
- flnba (filamin B a): implicated via orthology, IEA based on FLNB (Hsa), Flnb (Mmu)

Disease: spondylocarpotarsal synostosis syndrome
A bone development disease that is characterized by postnatal progressive vertebral fusions frequently manifesting as block vertebrae, contributing to an undersized trunk and a disproportionate short stature, scoliosis, lordosis, carpal and tarsal synostosis, with club feet and a mild facial dysmorphism, and that has material basis in autosomal recessive inheritance of homozygous or compound heterozygous mutation in the filamin B (FLNB) gene on chromosome 3p14.3.
Identifier: DOID:0090116
Synonyms: congenital scoliosis with unilateral unsegmented bar; congenital synspondylism; SCT; SCT syndrome; spondylocarpotarsal syndrome; spondylocarpotarsal synostosis
Parent terms: is a autosomal recessive disease; is a scoliosis; is a synostosis; is a syndrome; is a Multiple Abnormalities
